Organism: Homo sapiens
Source: miEAA, miRBase Seed family mature

microRNAs (1):
hsa-miR-4445-5p

microRNA set: GAUUGUU
